# snRNA transcription by RNA polymerase II

Organism: Rattus norvegicus
Source: Gene Ontology annotations
Aspect: biological process
Evidence codes: IBA biological aspect of ancestor; IEA electronic annotation; ISO sequence orthology; ISS sequence or structural similarity

The synthesis of small nuclear RNA (snRNA) from a DNA template by RNA Polymerase II (Pol II), originating at a Pol II promoter.

Genes annotated directly (5):
- Ice2 (interactor of little elongation complex ELL subunit 2): involved in, IBA; IEA; ISO
- Snapc3 (small nuclear RNA activating complex, polypeptide 3): involved in, IBA
- Ell2l1 (elongation factor for RNA polymerase II 2 like 1): involved in, IBA
- Snapc4 (small nuclear RNA activating complex, polypeptide 4): involved in, IBA; IEA; ISO
- Ell3 (elongation factor for RNA polymerase II 3): involved in, ISS; IBA; ISO

Genes annotated directly: involved in, IEA; ISO (4):
- Ell (elongation factor for RNA polymerase II)
- Ell2 (elongation factor for RNA polymerase II 2)
- Ice1 (interactor of little elongation complex ELL subunit 1)
- Zc3h8 (zinc finger CCCH type containing 8)

Identifier: GO:0042795
Synonyms: snRNA transcription from Pol II promoter; snRNA transcription from RNA polymerase II promoter
Parent terms: is a transcription by RNA polymerase II; is a snRNA transcription
